Organism: Homo sapiens
Source: miEAA, miRPathDB GO Biological process mature

microRNAs (5):
- hsa-miR-19b-3p
- hsa-miR-203a-3p
- hsa-miR-26a-5p
- hsa-miR-376c-3p
- hsa-miR-6074

microRNA set: DNA damage induced protein phosphorylation
